# impaired proprioception

Organism: Homo sapiens
Source: Harmonizome dataset HPO Gene-Disease Associations
Set type: phenotype
Association: gene-phenotype associations by mapping disease genes to disease phenotypes
Measurement: association by data aggregation

A loss or impairment of the sensation of the relative position of parts of the body and joint position. (Human Phenotype Ontology, HP_0010831)

Genes (14):
CYP7B1, SETX, FLVCR1, MFN2, EGR2, MPZ, PRX, TBP, PMP22, TWNK, GPI, FXN, POLG, RNF170

Link: http://compbio.charite.de/hpoweb/showterm?id=HP:0010831
